Organism: Homo sapiens
Source: Harmonizome
Gene-disease associations curated from genetic association studies

MEFV (amyloidosis, familial; familial mediterranean fever; disease cluster belonging to disease group unknown (Genetic Association Database))
NF1 (intestinal neuronal dysplasia type b (ind b); disease cluster belonging to disease group other (Genetic Association Database))
LEPR (obesity, morbid; postoperative complications; weight loss; disease cluster belonging to disease group metabolic (Genetic Association Database))
MEFV (familial mediterranean fever; fever; disease cluster belonging to disease group immune (Genetic Association Database))
APOC3, CETP, FABP2, LIPC, MTFP1, MTTP (vitamin e and carotenoids; disease cluster belonging to disease group normalvariation (Genetic Association Database))
ABCB1, CYP3A4, CYP3A5 (cholesterol, hdl; cholesterol, ldl; leukemia; 9-hydroxyrisperidone; risperidone; disease cluster belonging to disease group metabolic (Genetic Association Database))
COMT, HTR2A (alzheimer's disease; psychosis; disease cluster belonging to disease group neurological (Genetic Association Database))
CXCL16 (apoplexy; atherosclerosis; carotid artery diseases; stroke; disease cluster belonging to disease group cardiovascular (Genetic Association Database))
ANGPTL4 (atherosclerosis; weight gain; disease cluster belonging to disease group cardiovascular (Genetic Association Database))
BRCA1, BRCA2 (neoplasm invasiveness; ovarian neoplasm; ovarian neoplasms; disease cluster belonging to disease group cancer (Genetic Association Database))
F2, F5 (hearing loss, sensorineural; hypercholesterolemia; hyperhomocysteinemia; sensorineural hearing loss; thrombophilia; disease cluster belonging to disease group unknown (Genetic Association Database))
LTA4H (disease models, animal; fish diseases; leprosy; tuberculosis; disease cluster belonging to disease group unknown (Genetic Association Database))
NOS1 (neuronal no synthase (nos1) gene polymorphism; disease cluster belonging to disease group other (Genetic Association Database))
ADD1, APOC3, APOE, LPL, PCDH15 (familial combined hyperlipidemia; OMIM mapping confirmed by DO. [SN]. (Human Disease Ontology, DOID_13809))
AK9, IFNL2, IFNL3 (response to hepatitis c treatment; disease cluster belonging to disease group pharmacogenomic (Genetic Association Database))
VEGFA (obesity; polycystic ovary syndrome; disease cluster belonging to disease group metabolic (Genetic Association Database))
UGT1A8 (diarrhea; hematologic diseases; infection; disease cluster belonging to disease group infection (Genetic Association Database))
APOE (coronary disease; hyperlipidemias; disease cluster belonging to disease group cardiovascular (Genetic Association Database))
HFE (hematologic diseases; hematologic neoplasms; leukemia, myeloid; myeloid leukemia; thrombocythemia, hemorrhagic; disease cluster belonging to disease group cancer (Genetic Association Database))
SCARB1 (lipoprotein levels; disease cluster belonging to disease group metabolic (Genetic Association Database))
COMT, CYP1B1 (breast cancer; endometrial cancer; disease cluster belonging to disease group cancer (Genetic Association Database))
HFE (amyotrophic lateral sclerosis; iron metabolism disorders; nerve degeneration; disease cluster belonging to disease group neurological (Genetic Association Database))
AGT (coronary events; disease cluster belonging to disease group cardiovascular (Genetic Association Database))
CLEC7A (aspergillosis; disease susceptibility; disease cluster belonging to disease group infection (Genetic Association Database))
CYP7A1, PON1 (cholesterol, ldl; cholesterol, total; disease cluster belonging to disease group metabolic (Genetic Association Database))
APOA4 (cholesterol, ldl; lipoproteins; disease cluster belonging to disease group metabolic (Genetic Association Database))
APOE (alzheimer disease; disease progression; disease cluster belonging to disease group neurological (Genetic Association Database))
HTR2C (weight gain (antipsychotic-drug induced); disease cluster belonging to disease group metabolic (Genetic Association Database))
SERPINA1 (cystic fibrosis lung disease; disease cluster belonging to disease group other (Genetic Association Database))
IFNG, IL10, IL6, MTHFR, TGFB1, TNF (kidney; failure; renal insufficiency; disease cluster belonging to disease group renal (Genetic Association Database))

Collection: GAD Gene-Disease Associations
